microRNA set: PSMC1
Species: Homo sapiens
Database: miEAA, NPInter mature

microRNAs (2):
hsa-miR-342-3p, hsa-miR-16-1-3p
